Organism: Mus musculus
Source: miEAA, miRTarBase mature

microRNAs (1):
mmu-miR-3058-5p

microRNA set: Zmynd12
